Organism: Homo sapiens
Source: ChEA3 tissue library, lung
Content: genes co-expressed with the factor in samples of this tissue

Co-expressed genes (300):
SRSF5, PNRC2, CLK1, WSB1, ZRANB2, NXF1, SRSF11, ARGLU1, OGA, ZMAT1, NR4A2, MTERF2, YTHDC1, FNBP4, RBM6, RSRP1, JUNB, ZFP36, KLF6, TSPYL2, NR4A1, ZDHHC17, GPRASP1, RNF146, ANAPC4,
DDX3Y, CENATAC, ZNF266, ZNF331, PRPF38B, DDX5, BTG2, TAPT1, CYTH1, GOLGA8B, GOLGA8A, SLC25A27, INTS6L, CIRBP, CHKB, MARCHF7, TMEM243, NR4A3, SACM1L, CRY1, PIGA, PHF1, GABARAPL1, CLUHP3, RBM25,
NKTR, GABBR1, REV1, CBX7, NFKBIZ, FOS, FAM76B, RNF38, CALCOCO1, DDX17, SELENOP, ZC3H7A, EGR1, HNRNPH1, PLAGL1, CRY2, DMTF1, CCNT2, STIM2, CSRNP1, SLC25A36, SPOCK2, DCAF8, NDEL1, SESN1,
ZBTB48, RALGDS, VPS36, WIF1, ZDHHC11B, GBA2, DUSP1, SFTA3, KLKB1, MCL1, ACADL, FOSB, JUN, RBMS1, SRSF7, ARRDC3, CCNL2, ZBTB21, ZFP36L1, HBP1, U2AF1, SF3B1, AHSA2P, TRA2A, GPBP1,
APBB3, GGA2, PRPF39, ETS1, SIRT1, ENTREP1, TIPARP, BHLHE40, NPNT, VCPKMT, KDM5D, FBXL3, EZH1, FHIP1B, PCMTD2, MYSM1, RNPC3, EPM2AIP1, SMARCA2, ECHDC2, UBL3, PRDM2, HNRNPDL, SUSD6, SLC25A25,
PHF10, MSANTD2, ATXN7, ABCA8, USP12, LUC7L3, SLC19A2, ID4, VEGFA, TOB2, CSRNP2, TLDC2, RP11-488L18.4, PELI1, FGFR1OP2, AMY2B, RBL2, TPPP, BMP5, RBM26, UBE2G2, ARHGEF7, ADH1B, MAP3K3, NCOA7,
RBM5, CYYR1, DUSP8, CDC14A, TIA1, HLF, MAP3K8, ERG, MYLIP, TMEM167B, LONRF1, PPP1R21, RAP1A, SOCS3, ATF3, NR2C1, LAMP3, RSRC2, CDK9, BTN3A3, EGR2, SLFN11, PIK3R1, RTKN2, ZXDC,
ECM2, CTSO, SPATA13, MSL2, RLF, JMJD7-PLA2G4B, ANKRD29, ERCC5, ZNF548, CLIC5, BCL6B, SATB1, SNRNP70, SRSF10, PAXBP1, TAF1C, MAN2C1, TRIM39, OTUD1, RBM17, PER1, ITSN2, ITM2B, USP36, DMAP1,
CEPT1, ZNF662, CDKN1B, FOSL2, KLHDC1, GEM, RP11-949J7.8, TRIB1, SERINC1, OGT, CYBRD1, UBE2D3, RAB27A, TMEM198B, TTLL3, WDR91, EVL, PPP1R13B, TBX4, FEM1C, CD34, ABCA10, SNX1, CSAD, SPRY1,
PTP4A3, NEK7, B3GNT2, HECA, EGR3, SPIDR, DLL1, PDE4A, CGNL1, YJU2B, STX16, TGFB3, MTARC2, RGPD6, MSL3, TLE2, APOLD1, RORA, RGS2, CELF2, KIAA0408, TENT2, PHF11, APOL3, MICOS10-NBL1,
MGP, TMEM74B, ZNF767P, ITPKB, MAF, PRKAR1A, SLC15A2, RP11-693N9.2, RANBP10, MOAP1, GTPBP1, SRSF4, SFPQ, LAPTM4A, BTAF1, PPP2R5A, ZNF204P, KLF4, PTGER4, ARID5A, JUND, PRKAA1, PRP4K, DENND6A, ANKHD1,
HBEGF, MTCYBP21, BTN3A1, WDR47, RCOR3, EOGT, ZNF300P1, HNRNPH3, SOCS2, NHLRC3, SHANK3, HP1BP3, ADAMTS1, ETS2, RIPK1, SRRM2, PLA2G4F, MEF2D, ID2, TMPRSS2, TUBGCP6, STEAP4, GPBP1L1, SLC7A6, ARHGEF2

Transcription factor: ZNF10 (zinc finger protein 10)
